intracellular manganese ion homeostasis
Canis lupus familiaris, Gene Ontology annotations

A homeostatic process involved in the maintenance of a steady state level of manganese ions within a cell.

Identifier: GO:0030026
Synonyms: cellular manganese ion homeostasis
Parent terms: is a intracellular monoatomic cation homeostasis; is a manganese ion homeostasis
Aspect: biological process
Evidence codes: IBA biological aspect of ancestor; IEA electronic annotation

Genes annotated directly (4):
- SLC11A1 (solute carrier family 11 member 1): involved in, IBA
- SLC11A2 (solute carrier family 11 member 2): involved in, IBA
- SLC30A10 (solute carrier family 30 member 10): involved in, IEA
- SLC39A8 (solute carrier family 39 member 8): involved in, IEA
